pulmonary vascular congestion
Mus musculus, Mouse Genome Informatics, Mammalian Phenotype annotations of single-gene genotypes

obstruction of the normal flux of blood within the blood vessel network of the lung resulting in engorgement of pulmonary vessels; frequently precedes pulmonary edema

Identifier: MP:0010018
Synonyms: congested lung vasculature; lung vascular congestion; pulmonary congestion; PVC
Parent terms: is a abnormal lung vasculature morphology; is a visceral vascular congestion

Genes whose perturbation gives this phenotype (24):
- Abca12 (ATP-binding cassette, sub-family A member 12): Abca12<tm1Shzu>/Abca12<tm1Shzu> PMID:18632686
- Abca3 (ATP-binding cassette, sub-family A member 3): Abca3<tm1Nina>/Abca3<tm1Nina> PMID:17267394
- Ace2 (angiotensin converting enzyme 2): Ace2<tm1Hira>/Y PMID:16505206
- Adipoq (adiponectin, C1Q and collagen domain containing): Adipoq<tm1Ish>/Adipoq<tm1Ish> PMID:15907819
- Bag5 (BCL2-associated athanogene 5): Bag5<em1Asay>/Bag5<em1Asay> PMID:35044787
- Dnm1l (dynamin 1-like): Dnm1l<Py>/Dnm1l<+> PMID:20585624
- Epha3 (Eph receptor A3): Epha3<tm1Abn>/Epha3<tm1Abn> PMID:17046737
- Gbe1 (1,4-alpha-glucan branching enzyme 1): Gbe1<m1Yty>/Gbe1<m1Yty> PMID:21075835
- Gys1 (glycogen synthase 1, muscle): Gys1<Gt(OST33395)Lex>/Gys1<Gt(OST33395)Lex> PMID:15282316
- Hey2 (hairy/enhancer-of-split related with YRPW motif 2): Hey2<tm1Mtc>/Hey2<tm1Mtc> PMID:12454287; Hey2<tm1Kkb>/Hey2<tm1Kkb> PMID:15297376
- Lpl (lipoprotein lipase): Lpl<tm1Sem>/Lpl<tm1Sem> PMID:7759497
- Mecom (MDS1 and EVI1 complex locus): Mecom<tm2.2Aspe>/Mecom<tm2.2Aspe> PMID:24586749
- Morf4l1 (mortality factor 4 like 1): Morf4l1<tm1Kto>/Morf4l1<tm1Kto> PMID:15798182
- Nos3 (nitric oxide synthase 3, endothelial cell): Nos3<tm1Unc>/Nos3<tm1Unc> PMID:12176963
- Pdlim7 (PDZ and LIM domain 7): Pdlim7<Gt(OST445990)Lex>/Pdlim7<+> PMID:24278323; Pdlim7<Gt(OST445990)Lex>/Pdlim7<Gt(OST445990)Lex> PMID:24278323
- Pecam1 (platelet/endothelial cell adhesion molecule 1): Pecam1<tm1Mak>/Pecam1<tm1Mak> PMID:15632011
- Pikfyve (phosphoinositide kinase, FYVE type zinc finger containing): Pikfyve<Gt(AT0926)Wtsi>/Pikfyve<Gt(AT0926)Wtsi> PMID:23047693
- Pnpla2 (patatin-like phospholipase domain containing 2): Pnpla2<tm1Rze>/Pnpla2<tm1Rze> PMID:16675698
- Ptger4 (prostaglandin E receptor 4 (subtype EP4)): Ptger4<tm1Sna>/Ptger4<tm1Sna> PMID:9600059; Ptger4<tm1Bhk>/Ptger4<tm1Bhk> PMID:9363893
- Rap1gds1 (RAP1, GTP-GDP dissociation stimulator 1): Rap1gds1<tm1Ytk>/Rap1gds1<tm1Ytk> PMID:10793158
- Runx2 (runt related transcription factor 2): Runx2<tm1Mjo>/Runx2<tm1Mjo> PMID:9182764
- Slit3 (slit guidance ligand 3): Slit3<tm1Dor>/Slit3<tm1Dor> PMID:12702769
- Tfap2b (transcription factor AP-2 beta): Tfap2b<tm1Rbu>/Tfap2b<tm1Rbu> PMID:21829553
- Tmem38b (transmembrane protein 38B): Tmem38b<tm1Hta>/Tmem38b<tm1Hta> PMID:19515693
